developmental and epileptic encephalopathy 86
Drosophila melanogaster, Alliance of Genome Resources disease annotations

A developmental and epileptic encephalopathy characterized by severe and persistent seizures associated with EEG abnormalities beginning in the first few months of life, global developmental delay, severe motor deficits, dystonic movements, and dysmorphic facial features that has material basis in homozygous or compound heterozygous mutation in the DALRD2 gene on chromosome 3p21.31.

Identifier: DOID:0112220
Synonyms: DEE86; early infantile epileptic encephalopathy 86; EIEE86
Parent terms: is a early infantile epileptic encephalopathy; is a autosomal recessive disease; is a developmental and epileptic encephalopathy
Evidence codes: IEA electronic annotation

Associated genes (1):
- CG8097 (uncharacterized protein): implicated via orthology, IEA based on DALRD3 (Hsa)
